GO term: establishment of blood-brain barrier
Species: Xenopus tropicalis
Database: Gene Ontology annotations
Description: Establishment of the barrier between the blood and the brain. The cells in the brain are packed tightly together preventing the passage of most molecules from the blood into the brain. Only lipid soluble molecules or those that are actively transported can pass through the blood-brain barrier.
Identifier: GO:0060856
Synonyms: establishment of BBB; establishment of blood/brain barrier
Parent terms: is a cell development; part of central nervous system development
Aspect: biological process
Evidence codes: IBA biological aspect of ancestor; ISS sequence or structural similarity

Genes annotated directly (2):
- lsr (lipolysis stimulated lipoprotein receptor): involved in, IBA
- mfsd2a (major facilitator superfamily domain containing 2A): acts upstream of or within, ISS
